Relations of Homo sapiens SCAMP5 in MSigDB transcription factor motif sets, through Pathway Commons

SCAMP5 has its expression controlled by ATF1; ATF2; ATF3; ATF4; CREB1; E4F1; ESRRA; JUN; KLF12; PAX4; REPIN1; REST; RXRA; TCF3; TFAP4; TFCP2.